Lacunar halos around chondrocytes
Homo sapiens, Human Phenotype Ontology gene annotations

Concentric rings around the chondrocytes.

Identifier: HP:0032930
Parent terms: is a Abnormal chondrocyte morphology

Genes with this phenotype in their diseases (1):
- SLC26A2 (solute carrier family 26 member 2): atelosteogenesis type II (OMIM:256050)
